# KLF15 (KLF transcription factor 15) (part 3 of 5)

Organism: Homo sapiens
Source: UniBind robust binding sites
Method: ChIP-seq peaks with a well-placed motif match, within 1000 bases of a transcription start site; from most of the collection's experiments

Genes with a site, most supported first, continued:
VMA12, ENSG00000258924, SARM1, SLC46A1, AC015917.2, UNC119, PIGS, ALDOC, SPAG5, ENSG00000227543, RSKR, AC005726.1, BLTP2, PROCA1, RAB34, TLCD1, AC010761.6, NEK8, TRAF4, AC010761.2, FAM222B, ERAL1, ENSG00000264066, MIR451B, MIR144,
MIR4732, MIR451A, FLOT2, AC024267.6, DHRS13, PHF12, SEZ6, PIPOX, ENSG00000263709, TAOK1, AC068025.1, MIR4523, ABHD15, TP53I13, AC104564.3, ENSG00000290082, GIT1, AC104564.4, SSH2, AC023389.1, EFCAB5, BLMH, CPD, AC005562.1, ENSG00000248121,
ENSG00000290395, ENSG00000290928, ENSG00000264538, CRLF3, ATAD5, ADAP2, RNF135, AC138207.4, NF1, MIR4733HG, MIR4733, RAB11FIP4, ENSG00000278977, MIR193A, AC003101.2, COPRS, UTP6, SUZ12, LRRC37B, ENSG00000264300, ENSG00000277511, RHOT1, LNCMB1, RHBDL3, ENSG00000287506,
ZNF207, MIR632, PSMD11, CDK5R1, AC079336.1, AC079336.4, ENSG00000279781, MYO1D, MYO1D-DT, LIG3, RFFL, RAD51D, NLE1, SLFN11, ENSG00000267321, PEX12, AP2B1, MMP28, TAF15, AC015849.2, RDM1, ZNHIT3, PIGW, MYO19, GGNBP2,
DHRS11, MRM1, ENSG00000275613, LHX1-DT, AATF, ACACA, TADA2A, DUSP14, ENSG00000289110, SYNRG, AC243585.2, AC243571.2, DDX52, NPEPPSP1, MRPL45, SOCS7, AC006449.1, EPOP, MLLT6, AC006449.2, MIR4726, CISD3, LOC100287808, PCGF2, PIP4K2B,
LASP1, FBXO47, RDM1P5, PLXDC1, CACNB1, STAC2, FBXL20, AC005288.1, MED1, CDK12, NEUROD2, STARD3, PNMT, ERBB2, PGAP3, MIEN1, GRB7, ORMDL3, LRRC3C, AC090844.2, GSDMA, PSMD3, SNORD124, MED24, THRA,
MSL1, CASC3, RAPGEFL1, WIPF2, RARA, ENSG00000287644, SMARCE1, AC073508.3, KRT19, KRT17, EIF1, JUP, P3H4, FKBP10, NT5C3B, ACLY, ODAD4, CNP, NKIRAS2, DNAJC7, ZNF385C, RAB5C, ENSG00000267261, ENSG00000267658, KCNH4,
GHDC, STAT3, CAVIN1, ATP6V0A1, NAGLU, ENSG00000266929, COASY, MLX, TUBG1, RETREG3, TUBG2, EZH1, CNTD1, COA3, BECN1, PSME3, MIR6781, PTGES3L-AARSD1, RUNDC1, PTGES3L, RPL27, IFI35, VAT1, RND2, BRCA1,
NBR2, NBR1, ENSG00000267002, LINC00910, RNU2-4P, ENSG00000288909, ETV4, SOST, DUSP3, MPP3, MPP2, ENSG00000261514, LSM12, G6PC3, HDAC5, HROB, TMUB2, ASB16-AS1, ATXN7L3, UBTF, AC003102.1, RUNDC3A, ENSG00000267750, SLC25A39, LOC124904009,
GRN, FAM171A2, GPATCH8, FZD2, MEIOC, DBF4B, GJC1, EFTUD2, DNAAF19, KIF18B, ENSG00000267334, C1QL1, NMT1, DCAKD, PLCD3, ACBD4, HEXIM1, AC142472.1, HEXIM2, ENSG00000224505, HEXIM2-AS2, FMNL1, ENSG00000267121, ENSG00000233483, ENSG00000267278,
MAP3K14, ARHGAP27, PLEKHM1, ENSG00000264070, ENSG00000291175, CRHR1, ENSG00000264589, MAPT-IT1, KANSL1, KANSL1-AS1, WNT3, WNT9B, RPRML, ENSG00000291209, ENSG00000262879, CDC27, ITGB3, ENSG00000259753, EFCAB13, ENSG00000263293, ENSG00000228782, ENSG00000291120, NPEPPS, KPNB1, KPNB1-DT,
TBKBP1, TBX21, OSBPL7, LRRC46, MRPL10, SP6, SP2, ENSG00000264920, PNPO, ENSG00000234494, CDK5RAP3, NFE2L1, NFE2L1-DT, CBX1, SNX11, HOXB4, HOXB-AS3, HOXB6, HOXB7, HOXB9, ENSG00000244649, LINC03057, HOXB13, TTLL6, CALCOCO2,
ATP5MC1, UBE2Z, ENSG00000248278, ENSG00000251461, ZNF652, ZNF652-AS1, AC091180.5, NXPH3, SPOP, SLC35B1, AC015795.1, FAM117A, KAT7, AC027801.3, DLX4, ITGA3, PICART1, PDK2, ENSG00000250282, SAMD14, AC002401.1, H1-9P, SGCA, TMEM92, ACSF2,
SPATA20, CACNA1G, LUC7L3, TOB1, TOB1-AS1, AC005920.1, AC005920.3, SPAG9, NME2, MBTD1, UTP18, TOM1L1, COX11, STXBP4, HLF, MMD, PCTP, NOG, DGKE, C17orf67, SCPEP1, AKAP1, AKAP1-DT, MSI2, ENSG00000286732,
LOC101927557, MSI2-AS1, CUEDC1, VEZF1, ENSG00000280233, SRSF1, ENSG00000266086, DYNLL2, DYNLL2-DT, TSPOAP1, SUPT4H1, RNF43, ENSG00000285897, MTMR4, ENSG00000289147, SEPTIN4, RAD51C, TEX14, IGBP1C, PPM1E, TRIM37, LOC124904039, PRR11, SKA2, SMG8,
YPEL2, DHX40, CLTC, AC091271.1, VMP1, PTRH2, RNFT1, RNFT1-DT, HEATR6, ENSG00000267416, LOC100996660, AC025048.7, CA4, USP32, APPBP2, ENSG00000259349, PPM1D, BCAS3, BRIP1, METTL2A, TLK2, MRC2, LOC107985020, MARCHF10, MARCHF10-DT,
ENSG00000265262, TANC2, AC005972.3, CYB561, ACE, KCNH6, DCAF7, ENSG00000288894, MAP3K3, LIMD2, ENSG00000279369, STRADA, CCDC47, DDX42, SMARCD2, TCAM1P, ERN1, ENSG00000289957, TEX2, POLG2, DDX5, CEP95, SMURF2, ARHGAP27P1-BPTFP1-KPNA2P3, MIR6080,
ENSG00000291117, LRRC37A3, AMZ2P1, GNA13, RGS9, AXIN2, CEP112, PRKCA, CACNG5, CACNG4, ENSG00000289877, HELZ, ENSG00000266473, PSMD12, PITPNC1, NOL11, BPTF, KPNA2, ENSG00000237854, LOC124904048, ENSG00000291214, AMZ2, AC005332.4, ENSG00000290793, AC005332.1,
SLC16A6, ARSG, WIPI1, PRKAR1A, ABCA5, KCNJ2, KCNJ2-AS1, ENSG00000228639, LINC01152, SOX9, SOX9-AS1, ENSG00000227036, LINC02003, SLC39A11, COG1, VCF1, MTNAP1, CDC42EP4, RPL38, TTYH2, MGC16275, GPRC5C, RAB37, NHERF1, ENSG00000266036,
MIR3615, NAT9, SLC38A12, FDXR, HID1, CDR2L, MRPL58, ATP5PD, KCTD2, SLC16A5, NT5C, ENSG00000279035, JPT1, SUMO2, NUP85, MRPS7, GGA3, GRB2, ENSG00000265342, MIR3678, TMEM94, CASKIN2, TSEN54, LLGL2, ITGB4,
GALK1, H3-3B, UNK, MIR4738, WBP2, TRIM47, MRPL38, FBF1, ACOX1, TEN1, TEN1-CDK3, SRP68, EXOC7, RNF157, UBALD2, PRPSAP1, AANAT, UBE2O, RHBDF2, PRCD, SNHG16, AC015802.4, LOC105274304, MXRA7, AC005837.4,
JMJD6, METTL23, MFSD11, SRSF2, MIR636, LOC105371899, ENSG00000280122, SEC14L1, SEPTIN9, LOC400622, ENSG00000267506, TNRC6C, TMC6, SYNGR2, TK1, AFMID, BIRC5, ENSG00000279886, SOCS3, SOCS3-DT, PGS1, ENSG00000267432, CYTH1, USP36, TIMP2,
LGALS3BP, C1QTNF1, ENGASE, RBFOX3, MIR4739, LINC02078, CBX2, CBX8, AC100791.2, CBX4, CCDC40, TBC1D16, GAA, EIF4A3, ENSG00000279259, SLC26A11, SGSH, RNF213, AC120024.1, BAIAP2, BAIAP2-DT, CEP131, SLC38A10, ENSG00000185168, TMEM105,
RENO1, AC110285.5, ACTG1, ENSG00000289182, AC139149.1, FAAP100, NPLOC4, TSPAN10, CCDC137, OXLD1, HGS, ARL16, SLC25A10, GCGR, MCRIP1, P4HB, ARHGDIA, ANAPC11, ALYREF, NPB, PCYT2, SIRT7, MAFG, ASPSCR1, LRRC45,
CENPX, RAC3, DCXR, DCXR-DT, FASN, CCDC57, CSNK1D, ENSG00000287737, AC132872.1, LINC01970, HEXD, OGFOD3, CYBC1, AC132938.6, NARF, NARF-AS2, WDR45B, ENSG00000279613, RAB40B, ENSG00000289945, FN3KRP, ENSG00000263063, TBCD, QTGAL, METRNL,
AC144831.1, USP14, THOC1, ENSG00000263884, TYMS, ENSG00000176912, YES1, AP000894.4, LPIN2, MYL12A, AP005329.3, MYL12B, MYL12-AS1, TGIF1, LINC00667, ENSG00000264575, AP001496.2, EPB41L3, L3MBTL4, ARHGAP28, ENSG00000266441, LAMA1, RAB12, MTCL1, NDUFV2,
ENSG00000265257, ENSG00000288939, ANKRD12, NDUFV2-AS1, TWSG1, TWSG1-DT, AP001033.3, RALBP1, PPP4R1, ENSG00000263627, RAB31, VAPA, AC006238.1, APCDD1, NAPG, GNAL, IMPA2, ENSG00000266955, AFG3L2, PRELID3A, PSMG2, SPIRE1, SEH1L, CEP192, ENSG00000266969,
RNMT, MIMS1, ANKRD20A5P, CYP4F35P, ROCK1, ESCO1, ABHD3, MIB1, GATA6, GATA6-AS1, AC027449.1, RBBP8, AC090912.1, MIR4741, CABLES1, RIOK3, RMC1, NPC1, LAMA3, TTC39C, TTC39C-AS1, OSBPL1A, IMPACT, ENSG00000264345, ZNF521,
SS18, TAF4B, KCTD1, AQP4-AS1, CDH2, DSC3, DSG2, AC021549.1, B4GALT6, AC017100.1, RNF125, ENSG00000263917, RNF138, ENSG00000265008, GAREM1, LOC112268208, ASXL3, ENSG00000267642, DTNA, ZNF397, ZSCAN30, ZNF271P, AC011815.1, ZNF24, ZNF396,
INO80C, ENSG00000267140, ENSG00000289891, RMP24, ENSG00000278986, RPRD1A, ELP2, SLC39A6, ENSG00000288917, MOCOS, COSMOC, FHOD3, TPGS2, KIAA1328, EPG5, ATP5F1A, HAUS1, ARK2N, ARK2C, ST8SIA5, ST8SIA5-DT, PIAS2, KATNAL2, HDHD2, IER3IP1,
ENSG00000267228, SMAD2, ENSG00000286583, SMAD7, DYM, C18orf32, AC100778.2, AC100778.3, MIR1539, LINC02837, ACAA2, SCARNA17, ENSG00000252139, ENSG00000267322, MYO5B, CFAP53, MBD1, CXXC1, SKA1, MAPK4, ME2, MEX3C, MBD2, POLI, ENSG00000277324,
CCDC68, TCF4, LOC105372126, TXNL1, WDR7, FECH, NARS1, ATP8B1, NEDD4L, MALT1, MALT1-AS1, SEC11C, LMAN1, PMAIP1, RELCH, PIGN, TNFRSF11A, ZCCHC2, AC064801.1, PHLPP1, BCL2, KDSR, KDSR-DT, VPS4B, SERPINB5,
HMSD, SERPINB8, LOC105372165, DSEL, DSEL-AS1, RTTN, LOC105372180, SOCS6, TIMM21, FBXO15, CYB5A, CNDP2, ZNF407, ZNF407-AS1, PTGR3, ZNF516-AS1, ZNF516, ZNF516-DT, ZNF236, ZNF236-DT, ATP9B, NFATC1, CTDP1, CTDP1-DT, AC068473.5,
KCNG2, SLC66A2, RBFA, TXNL4A, AC090360.1, ADNP2, PARD6G-AS1, PARD6G, MIER2, C2CD4C, SHC2, MADCAM1, CDC34, FGF22, RNF126, AC004156.1, FSTL3, PALM, PTBP1, PRTN3, ELANE, CFD, MED16, RNU6-9, R3HDM4,
KISS1R, AC005379.1, TMEM259, ABCA7, ARHGAP45, POLR2E, GPX4, SBNO2, STK11, CBARP, ENSG00000267778, MIDN, ENSG00000288704, CIRBP, FAM174C, PWWP3A, AC005329.2, ENSG00000248015, GAMT, DAZAP1, RPS15, C19orf25, REEP6, PCSK4, PLK5,
AC027307.1, ADAMTSL5, MEX3D, MBD3, UQCR11, ENSG00000267059, TCF3, AC005256.1, ATP8B3, KLF16, AC012615.1, ABHD17A, ADAT3, SCAMP4, CSNK1G2, CSNK1G2-AS1, BTBD2, MKNK2, IZUMO4, MOB3A, AP3D1, PLEKHJ1, SF3A2, OAZ1, ENSG00000273734,
AC005258.2, SPPL2B, LSM7, LINC01775, GADD45B, GNG7, DIRAS1, AC006538.4, THOP1, ZNF555, ZNF57, ZNF77, ENSG00000288906, TLE6, TLE2, TLE5, GNA11, LOC105372244, NFIC, SMIM24, FZR1, ENSG00000267436, MFSD12, AC005786.2, HMG20B,
TBXA2R, CACTIN-AS1, CACTIN, TJP3, MRPL54, ENSG00000267148, MATK, ZFR2, NMRK2, DAPK3, EEF2, PIAS4, ZBTB7A, MAP2K2, SIRT6, ANKRD24, EBI3, YJU2, ENSG00000280247, FSD1, MPND, CHAF1A, MIR4746, AC011498.2, HDGFL2,
AC011498.1, PLIN5, SEMA6B, TIPE1, MYDGF, DPP9, MIR7-3HG, TICAM1, PLIN3, UHRF1, KDM4B, LOC105372253, TINCR, RPL36, HSD11B1L, MICOS13, CATSPERD, LONP1, DUS3L, NRTN, ENSG00000289543, VMAC, ENSG00000267314, RANBP3, RANBP3-DT,
RFX2, ENSG00000267299, ENSG00000284490, ENSG00000280394, MLLT1, ALKBH7, KHSRP, SLC25A23, TUBB4A, TNFSF9, C3, TRIP10, GPR108, MIR6791, SH2D3A, ZNF557, MBD3L3, INSR, ARHGEF18, ENSG00000267852, PEX11G, ENSG00000267952, ZNF358, MCOLN1, PNPLA6,
CAMSAP3, STXBP2, AC008763.1, MCEMP1, TRAPPC5, EVI5L, LRRC8E, TGFBR3L, ENSG00000268149, SNAPC2, CTXN1, ENSG00000269139, TIMM44, AC010336.8, ELAVL1, ENSG00000289255, FBN3, CERS4, AC022146.2, CD320, ENSG00000167774, RPS28, NDUFA7, KANK3, RAB11B,
MIR4999, RAB11B-AS1, MARCHF2, HNRNPM, ENSG00000279827, ZNF414, MYO1F, ADAMTS10, ZNF558, MBD3L1, AC008734.2, ZNF699, ZNF559, ZNF559-ZNF177, ZNF121, ZNF561, ZNF561-AS1, ZNF562, ENSG00000196605, FBXL12, LOC124900430, RPL10P15, UBL5, PIN1, PIN1-DT,
OLFM2, COL5A3, SHFL, ANGPTL6, DNMT1, MIR4322, S1PR2, MRPL4, AC011511.3, ICAM4, ICAM5, RAVER1, AC114271.1, ICAM3, TYK2, CDC37, MIR1181, PDE4A, KEAP1, S1PR5, ATG4D, KRI1, CDKN2D, SLC44A2, ILF3,
ILF3-DT, DNM2, MIR638, TMED1, C19orf38, CARM1, YIPF2, TIMM29, SMARCA4, LDLR, KANK2, DOCK6, RAB3D, TMEM205, CCDC159, SWSAP1, AC024575.1, EPOR, PRKCSH, ODAD3, ZNF653, ENSG00000267477, ECSIT, CNN1, ZNF627,
ZNF833P, ENSG00000289985, ZNF823, ZNF441, ZNF491, AC008543.5, ZNF700, ENSG00000267179, ZNF433-AS1, ENSG00000286098, ZNF433, ZNF136, ZNF44, ZNF442, ZNF799, ENSG00000268744, ZNF443, ENSG00000268870, ZNF709, ENSG00000269755, ENSG00000196826, ZNF564, ZNF791, ZNF490, ENSG00000269242,
MAN2B1, WDR83, WDR83OS, ENSG00000269590, DHPS, ENSG00000285589, TNPO2, TRIR, BEST2, HOOK2, JUNB, RNASEH2A, RTBDN-AS1, MAST1, RTBDN, DNASE2, AC020934.2, GCDH, SYCE2, MIR5695, CALR, RAD23A, DAND5, LYL1, TRMT1,
NACC1, STX10, IER2, AC011446.3, YJU2B, MRI1, C19orf53, AC008686.1, ZSWIM4, ENSG00000267519, BRME1, CC2D1A, DCAF15, PODNL1, RFX1, AC022098.4, IL27RA, AC022098.2, PALM3, MISP3, MIR1199, ENSG00000141858, ASF1B, ADGRL1-AS1, AC011509.3,
ENSG00000266913, DDX39A, PKN1, PTGER1, GIPC1, DNAJB1, TECR, MIR639, ADGRE3, ZNF333, ADGRE2, SYDE1, HACL2, BRD4, AKAP8, AKAP8L, WIZ, CYP4F22, CYP4F12, TPM4, RAB8A, CIB3, FAM32A, AP1M1, AC020911.3,
KLF2-DT, KLF2, EPS15L1, ENSG00000289330, C19orf44, CALR3, CHERP, AC008764.6, MED26, ENSG00000141979, TMEM38A, SMIM7, ENSG00000268790, SIN3B, MYO9B, HAUS8, USE1, OCEL1, BABAM1, ENSG00000269307, MRPL34, ABHD8, DDA1, ANO8, GTPBP3,
MVB12A, AC010319.3, TMEM221, SLC27A1, PGLS, PGLS-DT, COLGALT1, MAP1S, FCHO1, B3GNT3, RPL18A, CCDC124, KCNN1, ARRDC2, MAST3, IFI30, MPV17L2, RAB3A, AC005759.1, PDE4C, IQCN, JUND, MIR3188, PGPEP1, GDF15,
MIR3189, ISYNA1, ELL, KXD1, UBA52, REX1BD, TMEM59L, KLHL26, CRTC1, COPE, DDX49, SUGP2, ARMC6, SLC25A42, ENSG00000213999, ENSG00000064489, RFXANK, BORCS8, NR2C2AP, GATAD2A, CILP2, PBX4, LPAR2, ATP13A1, ENSG00000266904,
ZNF56P, ZNF506, ENSG00000267581, ZNF682, ZNF708, ZNF43, GOLGA2P9, ENSG00000271149, ENSG00000269107, ENSG00000283201, AC092329.4, LINC01224, RPSA2, ZNF254, AC092279.1, LINC00662, LINC02987, ENSG00000283403, LOC100420587, UQCRFS1, UQCRFS1-DT, VSTM2B, AC011474.2, POP4, PLEKHF1,
C19orf12, ENSG00000289030, CCNE1, ENSG00000267433, URI1, ZNF536, AC005597.1, TSHZ3, ENSG00000267662, ZNF507, DPY19L3, DPY19L3-DT, PDCD5, ANKRD27, RGS9BP, NUDT19, ENSG00000267475, TDRD12, AC008736.2, CEP89, FAAP24, RHPN2, GPATCH1, AC008738.1, ENSG00000289378,
CEBPA, CEBPA-DT, CEBPG, PEPD, CHST8, AC016587.1, GARRE1, AC010504.1, UBA2, LOC124904695, WTIP, ZNF302, SCGB2B2, ENSG00000279329, ZNF181, AC020910.5, ZNF599, GRAMD1A, ENSG00000269303, SCN1B, LOC124904701, FXYD7, FXYD5, LSR, ENSG00000288942,
DMKN, SBSN, TMEM147, TMEM147-AS1, AD000090.1, PMIS2, LINC01766, HAUS5, HAUS5-DT, RBM42, ENSG00000226510, ZBTB32, KMT2B, IGFLR1, U2AF1L4, ENSG00000188223, PSENEN, ENSG00000267120, LIN37, PROSER3, ARHGAP33, APLP1, NFKBID, ENSG00000280194, LRFN3,
SDHAF1, ALKBH6, ENSG00000248101, LOC101927572, WDR62, THAP8, TBCB, POLR2I, CAPNS1, ZNF146, ZNF565, ZFP14, ZFP82, ZNF566, ZNF566-AS1, AC092295.1, ZNF260, ZNF382, ZNF461, ZNF567, ENSG00000225975, ZNF790, ZNF345, ENSG00000291239, ZNF829,
ZNF568, ZNF420, AC010632.1, ZNF383, LINC01535, ZNF875, ZNF527, ZNF570, ZNF569, ZNF793, ZNF793-AS1, ZNF540, ZNF571, ZFP30, ZNF607, ENSG00000267552, SIPA1L3, WDR87, AC011479.3, DPF1, SPINT2, C19orf33, YIF1B, KCNK6, CATSPERG,
AC005625.1, PSMD8, GGN, SPRED3, TSLIG3C, MAP4K1-AS1, ACTN4, CAPN12, ECH1, HNRNPL, RINL, SIRT2, NFKBIB, CCER2, FBXO17, AC011455.6, FBXO27, PAK4, SYCN, ENSG00000213926, LRFN1, GMFG, ENSG00000290031, SAMD4B, AC011445.2,
PAF1, MED29, ENSG00000288919, PLEKHG2, RPS16, SUPT5H, TIMM50, DLL3, DYRK1B, FBL, PSMC4, MAP3K10, AKT2, PLD3, C19orf47, PRX, SERTAD1, AC010271.2, SERTAD3, BLVRB, SPTBN4, SHKBP1, NUMBL, ITPKC, COQ8B,
SNRPA, ACTMAP, RAB4B, ENSG00000171570, EGLN2, CYP2S1, AXL, CCDC97, LOC105372401, TMEM91, TGFB1, B9D2, ENSG00000255730, EXOSC5, BCKDHA, B3GNT8, DMAC2, PCAT19, AC243960.3, ENSG00000289298, LYPD4, DMRTC2, RPS19, ARHGEF1, ERFL,
RABAC1, ZNF574, ENSG00000289115, POU2F2, ENSG00000254887, MIR4323, DEDD2, ZNF526, GSK3A, ENSG00000279539, ERF, ENSG00000268643, CIC, PAFAH1B3, PRR19, MEGF8, ENSG00000213904, PHLDB3, ZNF575, ETHE1, XRCC1, PINLYP, ZNF576, IRGQ, SRRM5,
CADM4, PLAUR, SMG9, ZNF283, AC006213.2, ENSG00000267191, ZNF45, ZNF155, ZNF223, ZNF233, ENSG00000267173, ZNF285, ENSG00000267188, ZNF229, ZNF180, PVR, MIR8085, NECTIN2, TOMM40, ENSG00000267282, APOE, CLPTM1, RELB, CLASRP, ZNF296,
ENSG00000267348, PPP1R37, NKPD1, TRAPPC6A, BLOC1S3, KLC3, ERCC2, PPP1R13L, POLR1G, ERCC1, FOSB, RTN2, PPM1N, VASP, OPA3, EML2, MIR330, EML2-AS1, QPCTL, SNRPD2, ENSG00000279407, FBXO46, SIX5, ENSG00000267395, DMWD,
IRF2BP1, MYPOP, CCDC61, HIF3A, ENSG00000269151, CCDC8, CALM3, PPP5D1P, PTGIR, ENSG00000279161, DACT3, DACT3-AS1, PRKD2, SLC1A5, AP2S1, ARHGAP35, NPAS1, BBC3, LOC124904731, CCDC9, AC008532.1, INAFM1, DHX34, ENSG00000288827, SLC8A2,
KPTN, ENSG00000268061, NAPA, BICRA, BICRA-AS2, SELENOW, LIG1, ZSWIM9, ODAD1, EMP3, SYNGR4, TMEM143, KDELR1, KCNJ14, CYTH2, LOC105372430, LMTK3, SACK1E, SPHK2, AC022154.1, DBP, SEC1P, CA11, MAMSTR, IZUMO1,
FUT1, BCAT2, HSD17B14, NUCB1, DHDH, BAX, FTL, GYS1, RUVBL2, LHB, SAXO3, NTF4, AC008687.3, ENSG00000283663, KCNA7, SNRNP70, PPFIA3, C19orf73, TRPM4, AC011450.1, TEAD2, DKKL1, PTH2, SLC17A7, FCGRT,
PRRG2, NOSIP, RRAS, SCAF1, BCL2L12, IRF3, PRMT1, TSKS, AP2A1, LOC105372435, PTOV1, PTOV1-AS1, PNKP, TBC1D17, AKT1S1, IL4I1, ATF5, NUP62, VRK3, ZNF473, ZNF473CR, ZNF473-AS1, MYH14, AC008655.1, KCNC3,
NR1H2, POLD1, ENSG00000142539, GARIN5A, EMC10, JOSD2, SHANK1, C19orf48P, KLK8, KLK10, KLK13, ENSG00000267905, ETFB, AC008750.5, ENSG00000269403, ENSG00000268889, SPACA6, ZNF841, ZNF616, PPP2R1A, ZNF836, ENSG00000267827, AC010320.1, ZNF766, ZNF880,
ZNF808, ZNF701, LOC137778871, ZNF83, LOC122539214, ZNF611, ZNF600, ZNF888, ENSG00000269646, ZNF321P, ZNF816, ZNF816-ZNF321P, ZNF160, ZNF845, ZNF525, ZNF765, ZNF761, TPM3P9, ZNF813, ZNF331, MYADM, ENSG00000228323, PRKCG, CACNG8, PRPF31,
TFPT, CNOT3, LENG1, TSEN34, RPS9, AC245052.1, ENSG00000224579, CDC42EP5, ENSG00000267265, RDH13, EPS8L1, TNNT1, DNAAF3-AS1, DNAAF3, LOC124904795, SYT5, AC010327.5, AC010327.7, PPP6R1, HSPBP1, KMT5C, AC020922.4, COX6B2, SHISA7, ISOC2,
ZNF628, ENSG00000269859, SBK2, ZNF579, ZNF524, FIZ1, ZNF865, ZNF784, ZNF580, ZNF581, U2AF2, EPN1, AC008735.2, ZNF787, ZNF444, ZSCAN5A, ZSCAN5A-AS1, ZNF667-AS1, ZNF667, ZNF471, ZFP28, ZFP28-DT, ZNF470, ZNF470-DT, ZNF71,
ZIM2-AS1, ZNF805, ZNF460, ZNF460-AS1, ZNF543, ZNF304, AC005261.2, ZNF548, ENSG00000269533, ZNF17, ZNF749, ZNF549, ZNF550, ZNF416, ZNF134, ZNF211, TPRG1LP1, ZNF606, ZNF606-AS1, ZSCAN18, ZNF274, ZNF544, ENSG00000283515, ZNF8-ERVK3-1, ZNF8-DT,
ZNF8, ZSCAN22, LOC105372480, A1BG-AS1, ZNF497, ENSG00000252211, ENSG00000268230, ENSG00000269054, ZNF837, RNF225, ZNF584, ENSG00000232098, ZNF446, AC012313.7, SLC27A5, ZBTB45, TRIM28, RN7SL525P, UBE2M, ENSG00000267858, MZF1, RPL23AP79, FAM110C, SH3YL1, ACP1,
LOC105373346, ENSG00000233684, TMEM18, TMEM18-DT, ENSG00000223751, LINC01115, SNTG2, SNTG2-AS1, ENSG00000290112, EIPR1, ADI1, LOC124907725, RNASEH1, RNASEH1-DT, ENSG00000286905, RPS7, LOC124907726, COLEC11, ENSG00000236008, ID2, ID2-AS1, KIDINS220, MBOAT2, ENSG00000290023, AC093904.1,
ASAP2, ITGB1BP1, CPSF3, IAH1, ADAM17, ENSG00000271855, YWHAQ, TAF1B, GRHL1, LOC105373422, KLF11, CYS1, RRM2, HPCAL1, LOC101929691, ODC1, ENSG00000257135, PDIA6, SLC66A3, ROCK2, E2F6, LPIN1, TRIB2, AC009486.1, AC009486.2,
DDX1, MYCN, MYCNOS, CYRIA, RAD51AP2, VSNL1, KCNS3, LINC01376, MIR4757, ENSG00000235911, LAPTM4A, ENSG00000223734, SDC1, PUM2, HS1BP3, GDF7, ATAD2B, UBXN2A, FKBP1B, SF3B6, FAM228B, TP53I3, PFN4, ENSG00000276087, ITSN2,
NCOA1, CENPO, PTRHD1, ADCY3, DNAJC27, DNAJC27-AS1, EFR3B, DNMT3A, ENSG00000289567, ASXL2, KIF3C, RAB10, GAREM2, HADHA, HADHB, SELENOI, ADGRF3, OTOF, SLC35F6, CENPA, DPYSL5, OST4, KHK, ABHD1, SLC5A6,
ATRAID, CAD, GTF3C2, GTF3C2-AS2, EIF2B4, SNX17, PPM1G, NRBP1, IFT172, ZNF512, ENSG00000259080, CCDC121, GPN1, LINC01460, LOC105374378, FOSL2, ENSG00000227938, PPP1CB, LOC100505774, WDR43, YPEL5, LBH, GALNT14, MEMO1, DPY30,
ENSG00000288937, SPAST, SLC30A6, SLC30A6-DT, BIRC6, TTC27, ENSG00000119812, CRIM1, CRIM1-DT, FEZ2, STRN, HEATR5B, GPATCH11, SULT6B1, CEBPZOS, CDC42EP3, RMDN2, CYP1B1, CYP1B1-AS1, ATL2, HNRNPLL, SRSF7, GEMIN6, SOS1, MAP4K3,
MAP4K3-DT, PKDCC, EML4, EML4-AS1, COX7A2L, MTA3, KCNG3, AC010883.3, ZFP36L2, PLEKHH2, C1GALT1C1L, PPM1B, ENSG00000273106, ENSG00000285542, PREPL, CAMKMT, SIX2, EPAS1, RHOQ, ATP6V1E2, CRIPT, PIGF, SOCS5, ENSG00000222005, TTC7A,
MCFD2, CALM2, ENSG00000273269, EPCAM, MSH2, KCNK12, MSH6, FBXO11, LOC100506235, FOXN2, LOC105374593, PPP1R21, ENSG00000272663, STON1-GTF2A1L, STON1, ERLEC1, ENSG00000115239, PSME4, ACYP2, ENSG00000289065, CIMIP6, SPTBN1, EML6, RTN4, MTIF2,
CCDC88A, PPP4R3B-DT, PPP4R3B, EFEMP1, VRK2, AC068193.1, BCL11A, PAPOLG, REL, REL-DT, PUS10, PEX13, SANBR, AHSA2P, USP34, USP34-DT, XPO1, LOC107985767, ENSG00000289855, FAM161A, ENSG00000289247, CCT4, B3GNT2, EHBP1, OTX1,
MDH1, WDPCP, UGP2, ENSG00000289943, PELI1, LGALSL, ENSG00000223935, AFTPH, ENSG00000260101, ENSG00000226756, SERTAD2, ENSG00000288986, SLC1A4, CEP68, LINC02245, RAB1A, ACTR2, ENSG00000273763, SPRED2, ETAA1, LINC01829, C1D, PPP3R1, PPP3R1-AS1, AC017083.1,
CNRIP1, APLF, FBXO48, GFPT1, AAK1, ANXA4, GMCL1, MXD1, C2orf42, PCYOX1, TIMCC, AC022201.2, ADD2, VAX2, ENSG00000277764, TEX261, LOC105374796, ENSG00000258881, NAGK, AC007881.3, MCEE, MPHOSPH10, PAIP2B, ZNF638, DYSF,
ENSG00000289615, EXOC6B, SPR, EMX1, SFXN5, RAB11FIP5, AC010913.1, SMYD5, PRADC1, CCT7, FBXO41, ALMS1, ENSG00000285068, TPRKB, DGUOK, TET3, ENSG00000257800, BOLA3, BOLA3-DT, MOB1A, MTHFD2, AC073263.2, RTKN, INO80B, INO80B-WBP1,
PCGF1, AUP1, HTRA2, DOK1, LOXL3, SEMA4F, HK2, HK2-DT, POLE4, EVA1A, DNAH6, ENSG00000186854, TMSB10, AC022210.2, KCMF1, ENSG00000290085, TCF7L1, TGOLN2, ENSG00000290110, CAPG, MAT2A, PARTICL, TMEM150A, USP39, C2orf68,
ST3GAL5, ENSG00000232504, POLR1A, PTCD3, IMMT, AC009309.1, KDM3A, CHMP3, RNF103, RMND5A, CD8A, ENSG00000266931, ANAPC1P2, AC092651.3, KRCC1, FOXI3, EIF2AK3, EIF2AK3-DT, RPIA, MRPS5, ZNF514, ZNF892, ENSG00000289370, KCNIP3, ENSG00000291176,
ADRA2B, ASTL, STARD7, ENSG00000204685, TMEM127, CIAO1, SNRNP200, AC021188.1, NCAPH, LOC105373496, ARID5A, KANSL3, LMAN2L, CNNM4, CNNM3, ENSG00000289135, ANKRD39, SEMA4C, COX5B, ACTR1B, LOC124900516, TMEM131, VWA3B, INPP4A, TSGA10,
AC079447.1, C2orf15, LIPT1, ENSG00000273155, MITD1, MRPL30, REV1, AFF3, PDCL3, NPAS2, ENSG00000289077, RPL31, AC016738.1, TBC1D8, TBC1D8-AS1, CNOT11, MAP4K4, POU3F3, AC018730.1, MRPS9, MRPS9-AS2, ROSSALIND, NCK2, UXS1, GCC2,
LIMS1, GCC2-AS1, CCDC138, SEPTIN10, SOWAHC, MTLN, BUB1, LOC105373554, ACOXL, BCL2L11, MERTK, TMEM87B, AC093675.1, ZC3H6, TTL, SLC20A1, ENSG00000237753, CKAP2L, PAX8, ENSG00000234997, ENSG00000287165, WASH2P, SLC35F5, ACTR3, ACTR3-AS1,
AC110769.2, INSIG2, EN1, STEAP3, DBI, C2orf76, TMEM37, CFAP221, TMEM177, PTPN4, EPB41L5, TMEM185B, RALB, TFCP2L1, RNU4ATAC, ENSG00000265451, NIFK, TSN, AC023347.1, ENSG00000290113, AC012508.1, AC012508.2, LOC105373604, BIN1, MAP3K2,
MAP3K2-DT, AC068282.2, MIR4783, IWS1, MYO7B, LIMS2, POLR2D, AMMECR1L, SAP130, HS6ST1, LINC02572, ENSG00000286957, SMPD4, MZT2B, ENSG00000227632, VMA22, IMP4, ARHGEF4, ARHGEF4-AS1, PLEKHB2, SMPD4BP, MZT2A, LINC03124, GPR39, LYPD1,
TMEM163, ENSG00000287463, CCNT2, ENSG00000224043, R3HDM1, ZRANB3, DARS1, DARS1-AS1, CXCR4, SPOPL, ENSG00000228043, QTMAN, ENSG00000232606, ENSG00000287115, ACVR2A, ORC4, MBD5, EPC2, KIF5C, LYPD6B, LYPD6, MMADHC, MMADHC-DT, RND3, RIF1,
CACNB4, AC079790.1, STAM2, AC079790.2, FMNL2, ARL6IP6, PRPF40A, GALNT13, NR4A2, GPD2, ACVR1C, ACVR1, UPP2, PKP4, CCDC148, TANC1, WDSUB1, BAZ2B, BAZ2B-AS1, MARCHF7, AC009961.1, RBMS1, MIR4785, TANK, ENSG00000224467,
GCA, GRB14, COBLL1, AC019197.1, GALNT3, AC009495.3, TTC21B, SCN9A, STK39, PPIG, PHOSPHO2, CFAP210, ENSG00000213160, UBR3, SP5, LINC01124, ERICH2, ENSG00000234350, GORASP2, TLK1, DCAF17, METTL8, CYBRD1, DYNC1I2, HAT1,
DLX1, DLX2, DLX2-DT, ITGA6, PDK1, ENSG00000225205, MAP3K20, SP3, ENSG00000289296, OLA1, CIRSR, SCRN3, GPR155, ENSG00000226853, ATF2, MIR933, AC096649.1, LNPK, HOXD13, HOXD11, HOXD8, HOXD3, MTX2, HNRNPA3, AC079305.3,
MIR4444-1, NFE2L2, AC079305.1, AGPS, AGPS-DT, PDE11A, OSBPL6, CHROMR, PRKRA, PJVK, FKBP7, PLEKHA3, ENSG00000237298, SESTD1, ZNF385B, MIR1258, UBE2E3, ENSG00000236153, ITGA4, CERKL, NEUROD1, ENSG00000234595, ITPRID2, ENSG00000260742, DNAJC10,
NCKAP1, NUP35, ITGAV, FAM171B, ZSWIM2, WDR75, ENSG00000288866, PMS1, ORMDL1, AKAP19, HIBCH, INPP1, MFSD6, NEMP2, NEMP2-DT, NAB1, AC006460.2, STAT1, MYO1B, MYO1B-AS1, NABP1, ENSG00000288900, SLC39A10, STK17B, HECW2,
PGAP1, ANKRD44, ENSG00000225979, COQ10B, HSPE1, HSPD1, HSPE1-MOB4, MOB4, C2orf69, LOC101927687, SPATS2L, KCTD18, SGO2, BZW1, BZW1-AS1, CLK1, NIF3L1, PPIL3, ORC2, ENSG00000183308, CASP8, STRADB, TRAK2, TMEM237, AC007279.2,
ALS2, FZD7, AC069148.1, SUMO1, BMPR2, AC064836.3, ENSG00000289490, FAM117B, NBEAL1, CYP20A1, ENSG00000289294, ABI2, AC080075.1, RAPH1, PARD3B, ZDBF2, ADAM23, KLF7, MIR7845, METTL21A, CCNYL1, FZD5, IDH1, IDH1-AS1, MAP2,
RPE, KANSL1L, AC006994.2, CPS1, LANCL1, IKZF2, SPAG16, ENSG00000196096, BARD1, SNHG31, ATIC, FN1, ENSG00000230695, PECR, TMEM169, MARCHF4, SMARCAL1, ENSG00000235042, RPL37A, RPL37A-DT, IGFBP2, TNS1, ARPC2, AAMP, PNKD,
TMBIM1, CTDSP1, AC021016.3, USP37, CNOT9, BCS1L, ZNF142, WNT6, WNT10A, LOC124906119, CDK5R2, LINC01494, IHH, NHEJ1, CNPPD1, ENSG00000290093, RETREG2, ZFAND2B, ABCB6, ANKZF1, ATG9A, TUBA4A, TUBA4B, DNAJB2, MIR153-1,
PTPRN, ENSG00000232789, DNPEP, DNPEP-AS1, SPEG, GMPPA, AC053503.5, CHPF, TMEM198, INHA, OBSL1, STK11IP, SLC4A3, AC009955.2, EPHA4, AC079834.2, RNF228, CT75, SGPP2, FARSB, ACSL3, AP1S3, MRPL44, SERPINE2, CUL3,
IRS1, AC010735.2, COL4A4, COL4A3, AGFG1, MIR5703, DAW1, TRIP12, FBXO36, SP110, CAB39, ENSG00000235013, C2orf72, AC009407.1, PSMD1, NUCLEOLIN, LINC00471, PTMA, COPS7B, ALPG, ECEL1, EIF4E2, TIGD1, MIR5001, EFHD1,
GIGYF2, AC013726.1, HJURP, ARL4C, SH3BP4, RAB17, RAB17-DT, LRRFIP1, UBE2F, UBE2F-SCLY, SCLY, ESPNL, ILKAP, HES6, IFT54, ASB1, HDAC4, HDAC4-AS1, NDUFA10, COPS9, AC124861.2, GPC1, ANKMY1, DUSP28, CAPN10,
CAPN10-DT, KIF1A, AGXT, CROCC2, SNED1, AC093585.1, ENSG00000225521, MTERF4, ENSG00000289253, ANO7, HDLBP, SEPTIN2, STK25, ENSG00000289555, ATG4B, THAP4, DTYMK, ING5, D2HGDH, ENSG00000215023, ENSG00000235151, PDCD1, ENSG00000233806, LINC03100, ENSG00000291147,
AL034548.1, C20orf96, ZCCHC3, NRSN2, NRSN2-AS1, TRIB3, RBCK1, CSNK2A1, FAM110A, PSMF1, AL110114.1, RAD21L1, SDCBP2, SDCBP2-AS1, FKBP1A, ENSG00000274322, MIR6869, NSFL1C, PDYN-AS1, SNRPB, NOP56, MIR1292, PCED1A, VPS16, PTPRA,
MRPS26, LZTS3, ENSG00000289183, ITPA, ENSG00000289494, SLC4A11, AL109976.1, DNAAF9, ATRN, ADISSP, CDC25B, CENPB, ENSG00000274949, MAVS, PANK2, ENSG00000229539, RNF24, SMOX, ADRA1D, PRNP, PRND, RASSF2, SLC23A2, PCNA, CDS2
